# ZNF287

Organism: Homo sapiens
Source: miEAA, NPInter mature

microRNAs (6):
hsa-miR-28-3p hsa-miR-3139 hsa-miR-330-3p hsa-miR-665 hsa-miR-6835-3p hsa-miR-708-3p
